DMXL2 (Homo sapiens): relations recorded in curated interaction databases

DMXL2 interacts with AGBL4 (BioGRID) [PMID 33961781]; AKTIP (IntAct/BioGRID) [PMID 23414517]; ANTXR1 (IntAct/BioGRID) [PMID 26186194, 28514442, 33961781]; AQP3 (BioGRID) [PMID 33961781]; ATG9A (BioGRID) [PMID 34369648]; ATP6V1B2 (BioGRID) [PMID 33961781, 35271311]; ATP6V1E1 (BioGRID) [PMID 35271311]; ATP6V1F (BioGRID) [PMID 35271311]; ATP6V1G1 (BioGRID) [PMID 33961781, 35271311]; ATP6V1G2 (BioGRID) [PMID 33961781]; ATP6V1H (BioGRID) [PMID 35271311]; C1QTNF2 (IntAct/BioGRID) [PMID 26186194, 28514442, 33961781]; CCNF (BioGRID) [PMID 36114006]; CXCR4 (BioGRID) [PMID 33961781]; DEF8 (IntAct/BioGRID) [PMID 28514442, 33961781]; DISC1 (IntAct) [PMID 31413325]; DNAJC7 (BioGRID) [PMID 33957083]; EFNA4 (BioGRID) [PMID 33961781]; EGLN3 (BioGRID) [PMID 26972000]; ETS2 (IntAct) [PMID 35914814]; FAF2 (BioGRID) [PMID 26186194, 33961781]; FPR1 (BioGRID) [PMID 33961781]; GCGR (BioGRID) [PMID 33961781]; GLUL (IntAct/BioGRID) [PMID 26186194, 28514442, 33961781]; GPR45 (BioGRID) [PMID 33961781].
DMXL2 interacts with HCRTR2 (BioGRID) [PMID 33961781]; HCST (BioGRID) [PMID 33961781]; HS1BP3 (BioGRID) [PMID 33961781]; INS (BioGRID) [PMID 32457219]; LRRC25 (BioGRID) [PMID 33961781]; MAPT (IntAct) [PMID 35063084]; MTNR1B (IntAct/BioGRID) [PMID 26514267]; NPTN (BioGRID) [PMID 33961781]; NPY2R (IntAct/BioGRID) [PMID 28514442, 33961781]; NTAQ1 (IntAct/BioGRID) [PMID 28514442, 33961781]; NUDCD2 (BioGRID) [PMID 32665550]; PCNT (IntAct) [PMID 35914814]; PLEKHA4 (BioGRID) [PMID 31091453]; PRNP (BioGRID) [PMID 36543142]; RAB11A (BioGRID) [PMID 34079125]; RAB3GAP1 (BioGRID) [PMID 12786944]; RAB4A (BioGRID) [PMID 34079125]; RAB5A (BioGRID) [PMID 34079125]; RAB7A (BioGRID) [PMID 34432599]; ROGDI (IntAct/BioGRID) [PMID 26186194, 28514442, 33961781]; RP2 (IntAct/BioGRID) [PMID 26186194, 28514442, 33961781]; SLC22A4 (BioGRID) [PMID 33961781]; SLURP1 (BioGRID) [PMID 33961781]; SNCA (BioGRID) [PMID 36634849]; SPCS1 (BioGRID) [PMID 33961781].
DMXL2 interacts with TACR3 (BioGRID) [PMID 33961781]; TSPYL6 (IntAct/BioGRID) [PMID 28514442, 33961781]; USB1 (BioGRID) [PMID 33961781]; VIRMA (BioGRID) [PMID 29507755]; WDR7 (BioGRID) [PMID 12786944, 35271311]; WHAMMP3 (BioGRID) [PMID 33961781]; YBEY (IntAct/BioGRID) [PMID 28514442, 33961781]; ZHX1-C8orf76 (BioGRID) [PMID 33961781]; ZUP1 (BioGRID) [PMID 29576527].